Organism: Homo sapiens
Source: RegNetwork

Targets (19):
- DCLRE1C (DNA cross-link repair 1C)
- MDC1 (mediator of DNA damage checkpoint 1)
- USP28 (ubiquitin specific peptidase 28)
- NFKB1 (nuclear factor kappa B subunit 1)
- H4C16 (H4 histone 16)
- DYNLL1 (dynein light chain LC8-type 1)
- BRCA1 (BRCA1 DNA repair associated)
- E2F1 (E2F transcription factor 1)
- EP300 (EP300 lysine acetyltransferase)
- CRB2 (crumbs cell polarity complex component 2)
- NEK1 (NIMA related kinase 1)
- DCLRE1A (DNA cross-link repair 1A)
- IFI16 (interferon gamma inducible protein 16)
- H2AX (H2A.X variant histone)
- ATM (ATM serine/threonine kinase)
- TP53 (tumor protein p53)
- BLM (BLM RecQ like helicase)
- RELA (RELA proto-oncogene, NF-kB subunit)
- PAXIP1 (PAX interacting protein 1)

Regulator: TP53BP1 (tumor protein p53 binding protein 1)
